VITAMIN A
Homo sapiens, Harmonizome dataset DGIdb Drug Targets 2026

A group of fat-soluble retinoids produced via metabolism of provitamin A carotenoids. Vitamin A is involved in immune function, vision, reproduction, and cellular communication. (Chemical Entities of Biological Interest Ontology, CHEBI_12777)

Link: https://dgidb.org/results?searchType=drug&searchTerms=VITAMIN A
Set type: drug
Association: protein-drug associations by data aggregation and curation
Measurement: association by data aggregation

Genes (10):
NR2C2, RAB40B, RXRG, RARA, CXCL8, ESR1, KCNH2, ALDH1A1, NFE2L2, AR
